Relations of Homo sapiens AP4S1 in curated interaction databases, through Pathway Commons

AP4S1 interacts with AFP (IntAct/BioGRID) [PMID 21988832]; AP4B1 (IntAct/BioGRID/HPRD) [PMID 10436028, 26496610, 33961781]; AP4E1 (IntAct/BioGRID/HPRD) [PMID 10436028, 26496610, 33961781]; AP4M1 (IntAct/BioGRID/HPRD) [PMID 10436028, 26496610]; APP (BioGRID) [PMID 21832049]; APPBP2 (IntAct/BioGRID) [PMID 26496610]; ATG9A (BioGRID) [PMID 34369648]; CDC73 (IntAct/BioGRID) [PMID 26496610]; CEP104 (IntAct/BioGRID) [PMID 26638075]; DISC1 (BioGRID) [PMID 33961781]; FGFR1 (IntAct/BioGRID) [PMID 35384245]; GALNT2 (IntAct/BioGRID) [PMID 26496610]; GOLIM4 (IntAct/BioGRID) [PMID 26496610]; GRB2 (IntAct/BioGRID) [PMID 18230642, 18624398]; GTF2I (IntAct/BioGRID) [PMID 21988832]; HLTF (IntAct/BioGRID) [PMID 26496610]; HSCB (IntAct/BioGRID) [PMID 28380382]; HTR6 (IntAct/BioGRID) [PMID 28298427]; MAX (BIND) [PMID 12808131]; MECP2 (IntAct/BioGRID) [PMID 26496610]; MYC (BIND) [PMID 12808131]; PTBP1 (HPRD) [PMID 16051233]; RPL10 (IntAct/BioGRID) [PMID 26496610]; SLC9A1 (IntAct/BioGRID) [PMID 26496610]; SUV39H2 (IntAct/BioGRID) [PMID 28514442, 33961781].
AP4S1 interacts with TAF1 (BIND) [PMID 12808131]; TEAD3 (IntAct/BioGRID) [PMID 21988832]; TEPSIN (IntAct/BioGRID) [PMID 26496610, 32073997, 33961781]; TGOLN2 (IntAct/BioGRID) [PMID 29568061]; TIMM29 (IntAct/BioGRID) [PMID 26496610]; TMPO (IntAct/BioGRID) [PMID 26496610]; TOP3B (BioGRID) [PMID 35748872].
AP4S1 is in a complex with AP4B1 (IntAct/CORUM) [PMID 10436028, 10611976, 14681455, 23167973]; AP4E1 (IntAct/CORUM) [PMID 10436028, 10611976, 14681455, 23167973]; AP4M1 (IntAct/CORUM) [PMID 10436028, 10611976, 14681455, 23167973].